Organism: Mus musculus
Source: RegNetwork

Targets (73):
- Adcy1 (adenylate cyclase 1)
- Adcy10 (adenylate cyclase 10)
- Adcy2 (adenylate cyclase 2)
- Adcy3 (adenylate cyclase 3)
- Adcy4 (adenylate cyclase 4)
- Adcy5 (adenylate cyclase 5)
- Adcy6 (adenylate cyclase 6)
- Adcy7 (adenylate cyclase 7)
- Adcy8 (adenylate cyclase 8)
- Adcy9 (adenylate cyclase 9)
- Ak3 (adenylate kinase 3)
- Bdp1 (B double prime 1, subunit of RNA polymerase III transcription initiation factor IIIB)
- Brf1 (BRF1, RNA polymerase III transcription initiation factor 90 kDa subunit)
- Brf2 (BRF2, RNA polymerase III transcription initiation factor 50kDa subunit)
- Cited4 (Cbp/p300-interacting transactivator, with Glu/Asp-rich carboxy-terminal domain, 4)
- Ctps1 (cytidine 5'-triphosphate synthase 1)
- Ctps2 (cytidine 5'-triphosphate synthase 2)
- Entpd1 (ectonucleoside triphosphate diphosphohydrolase 1)
- Entpd2 (ectonucleoside triphosphate diphosphohydrolase 2)
- Entpd3 (ectonucleoside triphosphate diphosphohydrolase 3)
- Entpd8 (ectonucleoside triphosphate diphosphohydrolase 8)
- Ewsr1 (Ewing sarcoma breakpoint region 1)
- Gch1 (GTP cyclohydrolase 1)
- Gtf3c1 (general transcription factor III C 1)
- Gtf3c3 (general transcription factor IIIC, polypeptide 3)
- Gtf3c4 (general transcription factor IIIC, polypeptide 4)
- Gucy1a1 (guanylate cyclase 1, soluble, alpha 1)
- Gucy1a2 (guanylate cyclase 1, soluble, alpha 2)
- Gucy1b1 (guanylate cyclase 1, soluble, beta 1)
- Gucy1b2 (guanylate cyclase 1, soluble, beta 2)
- Gucy2c (guanylate cyclase 2c)
- Gucy2d (guanylate cyclase 2d)
- Gucy2e (guanylate cyclase 2e)
- Gucy2f (guanylate cyclase 2f)
- Itpa (inosine triphosphatase (nucleoside triphosphate pyrophosphatase))
- Lzts1 (leucine zipper, putative tumor suppressor 1)
- Mocs1 (molybdenum cofactor synthesis 1)
- Ncoa3 (nuclear receptor coactivator 3)
- Nfib (nuclear factor I/B)
- Nip7 (NIP7, nucleolar pre-rRNA processing protein)
- Nme1 (NME/NM23 nucleoside diphosphate kinase 1)
- Nme2 (NME/NM23 nucleoside diphosphate kinase 2)
- Nme3 (NME/NM23 nucleoside diphosphate kinase 3)
- Nme4 (NME/NM23 nucleoside diphosphate kinase 4)
- Nme5 (NME/NM23 family member 5)
- Nme6 (NME/NM23 nucleoside diphosphate kinase 6)
- Nme7 (NME/NM23 family member 7)
- Npr1 (natriuretic peptide receptor 1)
- Npr2 (natriuretic peptide receptor 2)
- Ntpcr (nucleoside-triphosphatase, cancer-related)
- Nudt2 (nudix hydrolase 2)
- Pklr (pyruvate kinase liver and red blood cell)
- Pkm (pyruvate kinase, muscle)
- Pnpt1 (polyribonucleotide nucleotidyltransferase 1)
- Polr1c (polymerase (RNA) I polypeptide C)
- Polr2e (polymerase (RNA) II (DNA directed) polypeptide E)
- Polr2f (polymerase (RNA) II (DNA directed) polypeptide F)
- Polr2h (polymerase (RNA) II (DNA directed) polypeptide H)
- Polr2k (polymerase (RNA) II (DNA directed) polypeptide K)
- Polr2l (polymerase (RNA) II (DNA directed) polypeptide L)
- Polr3a (polymerase (RNA) III (DNA directed) polypeptide A)
- Polr3b (polymerase (RNA) III (DNA directed) polypeptide B)
- Polr3d (polymerase (RNA) III (DNA directed) polypeptide D)
- Polr3e (polymerase (RNA) III (DNA directed) polypeptide E)
- Polr3g (polymerase (RNA) III (DNA directed) polypeptide G)
- Polr3h (polymerase (RNA) III (DNA directed) polypeptide H)
- Polr3k (polymerase (RNA) III (DNA directed) polypeptide K)
- Snapc1 (small nuclear RNA activating complex, polypeptide 1)
- Snapc2 (small nuclear RNA activating complex, polypeptide 2)
- Snapc3 (small nuclear RNA activating complex, polypeptide 3)
- Ssb (small RNA binding exonuclease protection factor La)
- Tbp (TATA box binding protein)
- Zfp143 (zinc finger protein 143)

Regulator: Polr3f (polymerase (RNA) III (DNA directed) polypeptide F)
